Organism: Xenopus laevis
Source: Gene Ontology annotations
Aspect: biological process
Evidence codes: ISS sequence or structural similarity

Genes annotated directly (2):
- patl1.L (protein associated with topoisomerase II homolog 1 L homeolog): acts upstream of or within, ISS
- ddx6.L (DEAD-box helicase 6 L homeolog): acts upstream of or within, ISS

GO term: P-body assembly
The aggregation, arrangement and bonding together of proteins and RNA molecules to form a cytoplasmic mRNA processing body.
Identifier: GO:0033962
Synonyms: cytoplasmic mRNA processing body assembly; P body assembly
Parent terms: is a membraneless organelle assembly
